Organism: Mus musculus
Source: TFLink, small- and large-scale evidence (part 2 of 2)

Targets, continued:
Morc3, Morf4l1, Morf4l2, Morn1, Morn5, Mosmo, Mpc1, Mpdu1, Mphosph10, Mphosph6, Mphosph8, Mplkip, Mpp7, Mppe1, Mpv17, Mpv17l, Mpv17l2, Mpzl1, Mpzl3, Mras, Mreg, Mrfap1, Mrgbp, Mrm1, Mrm2,
Mrm3, Mrnip, Mro, Mroh6, Mrpl1, Mrpl10, Mrpl11, Mrpl12, Mrpl13, Mrpl15, Mrpl16, Mrpl17, Mrpl18, Mrpl19, Mrpl20, Mrpl21, Mrpl22, Mrpl24, Mrpl27, Mrpl28, Mrpl30, Mrpl32, Mrpl33, Mrpl34, Mrpl38,
Mrpl39, Mrpl4, Mrpl40, Mrpl41, Mrpl42, Mrpl44, Mrpl45, Mrpl47, Mrpl48, Mrpl49, Mrpl50, Mrpl51, Mrpl53, Mrpl55, Mrpl58, Mrpl9, Mrps12, Mrps14, Mrps15, Mrps16, Mrps17, Mrps18c, Mrps21, Mrps23, Mrps24,
Mrps25, Mrps27, Mrps31, Mrps33, Mrps35, Mrps5, Mrps6, Mrps7, Mrps9, Mrtfa, Mrtfb, Mrto4, Msh2, Msh4, Msh6, Msi1, Msi2, Msl2, Msl3l2, Msmo1, Msrb1, Mt1, Mt2, Mta2, Mta3,
Mtbp, Mtch1, Mtch2, Mtcl1, Mtcl2, Mtdh, Mterf2, Mterf4, Mtf2, Mtfr1l, Mtfr2, Mtg1, Mtg2, Mthfd1, Mthfd2, Mthfd2l, Mthfr, Mthfsd, Mtif2, Mtmr10, Mtmr11, Mtmr14, Mtmr2, Mtmr3, Mtmr4,
Mtmr6, Mtmr7, Mtnap1, Mtnr1a, Mtor, Mtres1, Mtrex, Mtss1, Mtss2, Mttp, Mturn, Mtus2, Mtx1, Mtx3, Muc1, Mul1, Mus81, Mvb12a, Mvb12b, Mvk, Mvp, Mxd4, Mxi1, Myadml2, Mybbp1a,
Myc, Mycbp, Mycbp2, Mycl, Mycn, Myd88, Myef2, Myh10, Myl6b, Mylk, Mylpf, Mymx, Mynn, Myo10, Myo18a, Myo19, Myo1b, Myo1d, Myo1e, Myo1h, Myo5b, Myo5c, Myo6, Myo9b, Myorg,
Myrf, Mysm1, Myzap, Mzt1, Mzt2, N4bp1, N4bp2l2, N4bp3, Naa15, Naa16, Naa20, Naa25, Naa30, Naa35, Naa38, Naa50, Naa60, Nabp1, Nabp2, Nacc1, Nacc2, Nadk2, Nadsyn1, Nae1, Naf1,
Nagk, Nanog, Nanos1, Nanos3, Nans, Nap1l1, Nap1l4, Nap1l5, Napa, Napb, Napg, Naprt, Narf, Nars1, Nars2, Nasp, Nat9, Natd1, Nav1, Nav2, Naxd, Naxe, Nbeal1, Nbeal2, Nbr1,
Ncam1, Ncam2, Ncan, Ncapd2, Ncapg, Ncapg2, Ncaph, Ncaph2, Ncbp1, Ncbp3, Nceh1, Ncf2, Nck1, Nckap1, Nckap5l, Nckipsd, Ncln, Ncoa1, Ncoa2, Ncoa4, Ncoa6, Ncoa7, Ncor2, Ncstn, Ndc1,
Ndc80, Ndfip1, Ndfip2, Ndor1, Ndrg1, Ndrg2, Ndrg3, Ndufa10, Ndufa11, Ndufa12, Ndufa13, Ndufa2, Ndufa3, Ndufa5, Ndufa6, Ndufa7, Ndufa8, Ndufa9, Ndufab1, Ndufaf1, Ndufaf2, Ndufaf3, Ndufaf5, Ndufaf6, Ndufaf7,
Ndufb10, Ndufb2, Ndufb5, Ndufb6, Ndufb7, Ndufb8, Ndufb9, Ndufc1, Ndufs1, Ndufs3, Ndufs4, Ndufs5, Ndufs6, Ndufs7, Ndufv1, Ndufv2, Necab2, Necab3, Necap1, Necap2, Nectin1, Nectin2, Nedd1, Nedd4, Nedd4l,
Nedd8, Nefm, Neil2, Neil3, Nek1, Nek2, Nek3, Nek4, Nek9, Nelfa, Nelfb, Nelfe, Nell2, Nemp2, Net1, Neu1, Neurl1a, Neurl1b, Neurl2, Neurl4, Neurod1, Neurod4, Neurog1, Nf2, Nfat5,
Nfatc2, Nfatc2ip, Nfe2l1, Nfe2l2, Nfia, Nfib, Nfkb2, Nfkbia, Nfkbib, Nfkbid, Nfkbie, Nfkbil1, Nfs1, Nfu1, Nfyb, Nfyc, Ngdn, Ngrn, Nherf1, Nherf2, Nhlrc3, Nhsl1, Niban2, Nid1, Nifk,
Ninj1, Ninl, Nip7, Nipa2, Nipal3, Nipsnap2, Nisch, Nit1, Nit2, Nkain1, Nkain2, Nkain4, Nkap, Nkapl, Nkd2, Nkiras1, Nkiras2, Nkrf, Nktr, Nkx2-1, Nkx2-4, Nle1, Nlgn2, Nlrp4f, Nmbr,
Nmd3, Nme1, Nme2, Nmnat1, Nmnat3, Nmrk1, Nmt1, Nmt2, Nnmt, Nnt, Nob1, Noc2l, Noc3l, Noc4l, Nod2, Nol10, Nol11, Nol12, Nol4, Nol8, Nol9, Nolc1, Nom1, Nomo1, Nono,
Nop10, Nop14, Nop16, Nop2, Nop56, Nop58, Nop9, Nopchap1, Nosip, Notch1, Notch4, Notum, Noxo1, Npc1, Npcd, Npepl1, Nphp3, Nphp4, Npl, Nploc4, Npm1, Npm3, Nprl2, Npy1r, Nqo2,
Nr1d1, Nr1h3, Nr2c2, Nr2e3, Nr3c2, Nr4a1, Nr4a2, Nr5a2, Nradd, Nrarp, Nras, Nrbf2, Nrep, Nrf1, Nrg2, Nrg4, Nrip1, Nrm, Nrn1l, Nrxn1, Nrxn2, Nrxn3, Nsa2, Nsd1, Nsfl1c,
Nsg2, Nsl1, Nsmce2, Nsmce3, Nsun4, Nsun5, Nsun6, Nt5c2, Nt5c3, Nt5dc3, Nt5m, Ntaq1, Ntf5, Nthl1, Ntn1, Ntn3, Nuak1, Nub1, Nubpl, Nucks1, Nudt1, Nudt13, Nudt14, Nudt16, Nudt16l1,
Nudt19, Nudt2, Nudt22, Nudt4, Nudt6, Nudt8, Nuf2, Nufip1, Nufip2, Nuggc, Numbl, Nup107, Nup133, Nup153, Nup188, Nup205, Nup214, Nup35, Nup37, Nup43, Nup50, Nup54, Nup58, Nup85, Nup88,
Nup93, Nupr1, Nus1, Nvl, Nxf1, Nxn, Nxpe3, Nxph3, Nxt1, Nyap1, Oaf, Oas1b, Oas1c, Oas1g, Oaz1, Oaz2, Ocel1, Ociad1, Odad1, Odad3, Odad4, Odc1, Odr4, Oga, Ogdh,
Ogdhl, Ogfrl1, Ogg1, Ogt, Olig1, Oma1, Opa1, Opa3, Oplah, Opn3, Optn, Or2b11, Orai1, Orai3, Orc1, Orc4, Orc5, Orc6, Ormdl1, Ormdl2, Osbpl10, Osbpl1a, Osbpl3, Osbpl6, Osbpl7,
Osbpl8, Osbpl9, Osgep, Osgin2, Osr2, Ost4, Ostf1, Ostm1, Otub1, Otud1, Otud3, Otud4, Otud6b, Otud7a, Otud7b, Otulin, Ovca2, Ovol2, Oxld1, Oxr1, Oxsm, Oxsr1, P2rx2, P2rx4, P2ry2,
P4ha1, P4ha2, Pa2g4, Pabir1, Pabpc1, Pabpc4, Pacc1, Pacs1, Pacsin2, Pafah1b1, Pafah1b3, Pafah2, Pag1, Pagr1a, Pagr1b, Paics, Paip2, Paip2b, Pak1ip1, Pak2, Pakap, Palb2, Pald1, Palld, Palm3,
Pank3, Panx2, Paox, Papola, Papolg, Paqr3, Paqr5, Paqr6, Pard3, Pard6a, Parg, Park7, Parp11, Parp12, Parp2, Parp4, Parpbp, Pask, Patl1, Patz1, Pawr, Pax2, Pax5, Pax6, Pax7,
Paxbp1, Pbk, Pbld1, Pbld2, Pbrm1, Pbx3, Pcbp1, Pcbp2, Pcbp3, Pcbp4, Pcca, Pcdh8, Pcdhac1, Pcdhb11, Pcdhb8, Pcdhga9, Pcdhgb4, Pcf11, Pcgf5, Pcid2, Pcif1, Pclaf, Pclo, Pcm1, Pcmt1,
Pcmtd1, Pcnt, Pcnx3, Pcnx4, Pcolce, Pcolce2, Pcsk5, Pcsk6, Pcsk7, Pcyox1, Pcyt1a, Pcyt2, Pdap1, Pdcd11, Pdcd2, Pdcd2l, Pdcd5, Pde11a, Pde12, Pde4d, Pde4dip, Pde5a, Pde7a, Pde8a, Pdf,
Pdgfa, Pdgfc, Pdgfra, Pdhb, Pdia3, Pdia6, Pdik1l, Pdk2, Pdk4, Pdlim2, Pdlim3, Pdp1, Pdpk1, Pdpn, Pdrg1, Pds5a, Pds5b, Pdss1, Pdss2, Pdxdc1, Pdxk, Pdzd7, Pdzd9, Pdzk1, Pdzk1ip1,
Peak1, Pebp1, Pef1, Peg12, Peli1, Peli3, Pelo, Pelp1, Pemt, Pepd, Per1, Per2, Per3, Perp, Pet100, Pex1, Pex10, Pex12, Pex14, Pex16, Pex3, Pex5l, Pex6, Pex7, Pfas,
Pfdn1, Pfdn2, Pfdn4, Pfdn5, Pfkfb2, Pfkfb3, Pfkfb4, Pfkm, Pfn4, Pgam1, Pgam5, Pgap1, Pgap2, Pgap3, Pgbd5, Pgd, Pgf, Pgghg, Pggt1b, Pgls, Pgm2l1, Pgrmc2, Phactr1, Phax, Phb1,
Phb2, Phc2, Phc3, Pheta1, Phf12, Phf13, Phf19, Phf20l1, Phf21a, Phf23, Phf3, Phf5a, Phf7, Phf8, Phka2, Phkb, Phkg2, Phlda1, Phlda3, Phldb2, Phlpp1, Phospho2, Phrf1, Phtf1, Phtf2,
Phyh, Phyhd1, Pi4ka, Pi4kb, Pianp, Pias2, Picalm, Pidd1, Pierce2, Piezo1, Piga, Pigc, Pigf, Pigg, Pigh, Pigk, Pigl, Pigm, Pign, Pigo, Pigq, Pigu, Pigw, Pigx, Pigz,
Pih1d1, Pik3ca, Pik3cb, Pik3ip1, Pik3r2, Pik3r3, Pik3r5, Pikfyve, Pim2, Pimreg, Pink1, Pinlyp, Pinx1, Pip4k2a, Pip4k2b, Pip4k2c, Pip4p1, Pip4p2, Pip5k1a, Pip5k1c, Pipox, Pir, Pisd, Pithd1, Pitpnb,
Pitpnc1, Pitx2, Pitx3, Pja2, Pjvk, Pkd1, Pkdcc, Pkia, Pkig, Pklr, Pkm, Pkmyt1, Pkn1, Pkn3, Pknox1, Pknox2, Pkp2, Pkp4, Pla2g12a, Pla2g15, Pla2g2c, Pla2g5, Plaat1, Plaat3, Plagl1,
Plbd2, Plcb1, Plcb3, Plcb4, Plcd1, Plch1, Plcxd1, Plcxd2, Pld2, Pld3, Plec, Plek2, Plekha1, Plekha4, Plekha5, Plekha8, Plekhb1, Plekhb2, Plekhf1, Plekhf2, Plekhg1, Plekhg2, Plekhg4, Plekhg5, Plekhh1,
Plekhj1, Plekhm2, Plekhm3, Plekho2, Plgrkt, Plk4, Plpp5, Plpp6, Plrg1, Plscr1, Plscr3, Plvap, Plxna1, Pmaip1, Pmm2, Pmpca, Pmpcb, Pms1, Pms2, Pnisr, Pnkd, Pnldc1, Pnma2, Pno1, Pnp,
Pnpla3, Pnpla7, Pnpla8, Pnrc1, Poc5, Podxl, Pofut2, Poglut1, Pogz, Pola1, Polb, Pold1, Pold2, Pold4, Poldip2, Poldip3, Pole2, Pole3, Pole4, Polg, Polg2, Polh, Poli, Polk, Polm,
Poln, Polq, Polr1a, Polr1b, Polr1d, Polr1f, Polr1h, Polr1has, Polr2a, Polr2c, Polr2d, Polr2e, Polr2h, Polr2j, Polr2l, Polr2m, Polr3a, Polr3b, Polr3c, Polr3d, Polr3e, Polr3f, Polr3g, Polr3gl, Polrmt,
Pom121, Pom121l2, Pomgnt1, Pomp, Pomt1, Pop1, Por, Porcn, Pot1a, Pou2af3, Pou2f1, Pou2f2, Pou5f1, Ppa1, Ppan, Ppard, Ppat, Ppcdc, Ppcs, Ppfibp1, Ppfibp2, Pphln1, Ppib, Ppid, Ppie,
Ppif, Ppih, Ppil1, Ppil4, Ppil6, Ppip5k1, Ppm1a, Ppm1d, Ppm1e, Ppm1f, Ppm1g, Ppm1h, Ppm1n, Ppme1, Ppox, Ppp1ca, Ppp1cb, Ppp1cc, Ppp1r11, Ppp1r12b, Ppp1r12c, Ppp1r13b, Ppp1r15a, Ppp1r15b, Ppp1r2,
Ppp1r26, Ppp1r37, Ppp1r3e, Ppp1r7, Ppp1r9a, Ppp1r9b, Ppp2r1a, Ppp2r1b, Ppp2r2d, Ppp2r3a, Ppp2r3c, Ppp2r3d, Ppp2r5a, Ppp2r5b, Ppp2r5d, Ppp3cb, Ppp4c, Ppp4r1, Ppp4r2, Ppp4r3a, Ppp4r3b, Ppp4r4, Ppp5c, Ppp6c, Ppp6r1,
Ppp6r3, Pprc1, Ppwd1, Pradc1, Praf2, Prc1, Prcc, Prcp, Prdm10, Prdm14, Prdm15, Prdm2, Prdm4, Prdm5, Prdm6, Prdm9, Prdx3, Prdx6, Preb, Prelid1, Prep, Prepl, Prickle1, Prickle2, Prickle4,
Prim1, Prim2, Primpol, Prkaa1, Prkab1, Prkab2, Prkaca, Prkacb, Prkag1, Prkar2b, Prkce, Prkcg, Prkcsh, Prkcz, Prkd3, Prkra, Prkrip1, Prmt5, Prmt7, Prmt8, Prmt9, Procr, Prodh, Prodh2, Prorp,
Prorsd1, Proser1, Prpf18, Prpf3, Prpf31, Prpf38a, Prpf39, Prpf4, Prpf40a, Prpf40b, Prpf6, Prps1l3, Prpsap2, Prr13, Prr14l, Prr15l, Prr19, Prr23a2, Prr5, Prr7, Prrc1, Prrc2a, Prrc2c, Prrg2, Prss36,
Prss42, Prss48, Prune1, Prx, Psap, Psd3, Psen1, Psen2, Psenen, Psma1, Psma2, Psma3, Psma4, Psma5, Psma6, Psmb1, Psmb2, Psmb3, Psmb4, Psmb6, Psmb7, Psmb9, Psmc1, Psmc2, Psmc3,
Psmc4, Psmc6, Psmd12, Psmd14, Psmd2, Psmd3, Psmd4, Psmd5, Psmd6, Psmd7, Psmd8, Psme1, Psme2, Psme3, Psmf1, Psmg1, Psmg2, Psmg3, Psors1c2, Psph, Pstk, Ptbp1, Ptbp3, Ptcd1, Ptcd2,
Ptcd3, Ptch2, Ptdss2, Pten, Pter, Ptger1, Ptges3l, Ptgr2, Ptk2, Ptk7, Ptma, Ptov1, Ptp4a1, Ptp4a2, Ptp4a3, Ptpa, Ptpn14, Ptpn18, Ptpn2, Ptpn21, Ptpn23, Ptpn3, Ptpn4, Ptpn6, Ptpn9,
Ptprf, Ptprj, Ptprm, Ptprn2, Ptpru, Ptprz1, Ptrh2, Pts, Pttg1, Pttg1ip, Puf60, Pum2, Pum3, Pura, Purb, Pus1, Pus7, Pvr, Pwp1, Pwp2, Pwwp2b, Pwwp3a, Pxk, Pxn, Pxylp1,
Pycard, Pycr1, Pygo1, Pygo2, Pym1, Pyroxd1, Qars1, Qpctl, Qsox2, Qtgal, Qtman, Qtrt2, R3hcc1, R3hcc1l, R3hdm1, R3hdm2, Rab10, Rab11a, Rab11fip2, Rab11fip3, Rab11fip4, Rab12, Rab13, Rab14, Rab15,
Rab18, Rab1a, Rab1b, Rab23, Rab24, Rab26, Rab27a, Rab29, Rab2b, Rab30, Rab33b, Rab34, Rab35, Rab37, Rab3d, Rab3il1, Rab3ip, Rab40c, Rab43, Rab4a, Rab5a, Rab5c, Rab5if, Rab6a, Rab7,
Rab8a, Rab8b, Rabac1, Rabep1, Rabep2, Rabepk, Rabgap1, Rabgap1l, Rabgef1, Rabggta, Rabggtb, Rabl2, Rac1, Rac3, Rack1, Rad1, Rad17, Rad23a, Rad50, Rad51d, Rad54l, Rad9a, Rad9b, Radil, Rae1,
Raet1e, Raf1, Rai1, Rai14, Rala, Ralbp1, Ralgapa2, Ralgapb, Ralgds, Ralgps2, Raly, Ramacl, Ran, Ranbp1, Ranbp10, Ranbp17, Ranbp2, Ranbp9, Rangap1, Rangrf, Rap1b, Rap1gap, Rap2a, Rapgef1, Rapgef3,
Rapgef6, Raph1, Rara, Rarg, Rars1, Rasa2, Rasa4, Rasal1, Rasd1, Rasgef1b, Rasgrp2, Rasl2-9, Rassf1, Rassf10, Rassf7, Rassf8, Raver1, Raver2, Rb1, Rb1cc1, Rbak, Rbbp5, Rbis, Rbks, Rbl2,
Rbm12, Rbm12b1, Rbm17, Rbm19, Rbm22, Rbm25, Rbm26, Rbm33, Rbm34, Rbm38, Rbm39, Rbm42, Rbm45, Rbm47, Rbm48, Rbm4b, Rbm7, Rbm8a, Rbmx, Rbp7, Rbpj, Rbpms, Rbpms2, Rbsn, Rbx1,
Rc3h1, Rc3h2, Rcan2, Rcbtb1, Rcc1l, Rcc2, Rccd1, Rce1, Rcn1, Rcor2, Rcor3, Rdh10, Rdh13, Rdh14, Rdm1, Recql4, Recql5, Reep4, Reep5, Relb, Relch, Rell1, Rell2, Relt, Renbp,
Repin1, Reps1, Rer1, Rerg, Resf1, Rest, Retreg2, Retreg3, Retsat, Rev1, Rex1bd, Rexo1, Rexo2, Rexo4, Rexo5, Rfc2, Rfc4, Rfc5, Rfesd, Rffl, Rfk, Rft1, Rfx1, Rfx2, Rfx4,
Rfx5, Rfx7, Rfx8, Rfxank, Rgcc, Rgl2, Rgs12, Rgs19, Rgs20, Rgs9, Rhbdd1, Rhbdd2, Rhbdd3, Rhbdf2, Rhbdl3, Rhcg, Rhno1, Rhoa, Rhoc, Rhog, Rhot1, Rhot2, Ric8b, Rictor, Rida,
Rif1, Riiad1, Rilpl1, Rimkla, Rimklb, Rims3, Rin1, Ring1, Rint1, Riok2, Riox1, Riox2, Ripk1, Ripply1, Rlim, Rmc1, Rmdn1, Rmdn3, Rmi1, Rmnd1, Rmnd5a, Rmp64, Rnase4, Rnaseh1, Rnaseh2a,
Rnaseh2b, Rnasel, Rnd2, Rnd3, Rnf103, Rnf11, Rnf111, Rnf113a2, Rnf114, Rnf115, Rnf121, Rnf122, Rnf125, Rnf126, Rnf13, Rnf139, Rnf14, Rnf141, Rnf144a, Rnf145, Rnf146, Rnf149, Rnf152, Rnf157, Rnf166,
Rnf167, Rnf170, Rnf182, Rnf185, Rnf187, Rnf19a, Rnf19b, Rnf2, Rnf20, Rnf212, Rnf214, Rnf216, Rnf224, Rnf225, Rnf24, Rnf31, Rnf32, Rnf34, Rnf38, Rnf4, Rnf41, Rnf43, Rnf5, Rnf6, Rnf7,
Rnf8, Rnft2, Rnmt, Rnpep, Rnpepl1, Ro60, Rock1, Rock2, Romo1, Ropn1l, Ror2, Rora, Rp9, Rpa1, Rpa3, Rpain, Rpap1, Rpap2, Rpe, Rpgrip1, Rpgrip1l, Rph3a, Rpia, Rpl10a, Rpl11,
Rpl12, Rpl13, Rpl13a, Rpl14, Rpl15, Rpl18, Rpl18a, Rpl21, Rpl22l1, Rpl23, Rpl24, Rpl26, Rpl27, Rpl29, Rpl3, Rpl30, Rpl31, Rpl32, Rpl34, Rpl35a, Rpl36, Rpl36a, Rpl37, Rpl3l, Rpl41,
Rpl5, Rpl6, Rpl7a, Rpl7l1, Rpl9, Rpn1, Rpp14, Rpp25l, Rpp40, Rprd1a, Rprd1b, Rprd2, Rprm, Rps10, Rps11, Rps12, Rps15, Rps16, Rps17, Rps18, Rps19, Rps19bp1, Rps20, Rps23, Rps23rg1,
Rps26, Rps27a, Rps27l, Rps28, Rps29, Rps3, Rps3a1, Rps4x, Rps5, Rps6ka1, Rps6kb1, Rps6kc1, Rps8, Rps9, Rptor, Rpusd2, Rpusd3, Rpusd4, Rraga, Rras, Rras2, Rrm1, Rrm2b, Rrp15, Rrp1b,
Rrp36, Rrp7a, Rrp8, Rrs1, Rsbn1, Rsl24d1, Rsph1, Rsph3b, Rsph6a, Rsrc1, Rsrp1, Rsu1, Rtca, Rtcb, Rtel1, Rtf1, Rtf2, Rtkn2, Rtn2, Rtn3, Rtn4, Rtp3, Rtraf, Rubcn, Rufy1,
Rufy2, Rufy3, Rundc1, Rundc3a, Runx1t1, Rusc2, Ruvbl1, Ruvbl2, Rwdd1, Rxra, Rybp, Ryk, S100pbp, S1pr3, Saal1, Sac3d1, Sack1d, Sacm1l, Samd1, Samd12, Samd8, Samhd1, Samm50, Sap25, Sap30,
Sap30bp, Sap30l, Sar1b, Sarm1, Sarnp, Sars2, Sart3, Sash1, Sass6, Sat1, Sav1, Saxo1, Saxo2, Saxo6, Sbk1, Sbk2, Sbno1, Sbno2, Scaf1, Scaf11, Scaf4, Scaf8, Scamp1, Scamp2, Scamp3,
Scamp4, Scamp5, Scap, Scarb1, Scfd1, Scg5, Scgb1c1, Schip1, Sclt1, Scn2a, Scn8a, Scnn1a, Scnn1g, Sco1, Scp2, Scrib, Scrn1, Scrn2, Scrn3, Scrt1, Scyl1, Scyl2, Sdad1, Sdc1, Sdc4,
Sdccag8, Sde2, Sdf4, Sdha, Sdhaf2, Sdhaf3, Sdhaf4, Sdhb, Sdhd, Sdk1, Sec11c, Sec13, Sec14l1, Sec22a, Sec22b, Sec23ip, Sec24a, Sec31a, Sec31b, Sec61a1, Sec61a2, Sec62, Secisbp2, Secisbp2l, Sel1l,
Selenof, Selenoh, Selenok, Selenop, Selenot, Selenow, Selplg, Sema3c, Sema3d, Sema3e, Sema3f, Sema4b, Sema4c, Sema4f, Sema5b, Sema6a, Sema6b, Sema6c, Sema6d, Senp1, Senp2, Senp3, Sepsecs, Septin1, Septin4,
Septin8, Septin9, Serac1, Serbp1, Sergef, Serhl, Serinc1, Serinc3, Serinc5, Serp1, Serpina3i, Serpinb6c, Serping1, Sesn1, Set, Setbp1, Setd1a, Setd3, Setd5, Setd6, Setdb2, Setx, Sez6, Sf1, Sf3a2,
Sf3a3, Sf3b1, Sf3b6, Sfi1, Sfr1, Sfswap, Sft2d1, Sft2d2, Sfxn1, Sfxn3, Sgk1, Sgk3, Sgms1, Sgo1, Sgo2, Sgpl1, Sgpp1, Sgsm1, Sgsm2, Sgta, Sgtb, Sh2d3c, Sh2d5, Sh3bgrl2, Sh3gl1,
Sh3glb1, Sh3kbp1, Sh3pxd2a, Sh3rf1, Sh3rf3, Sh3tc1, Shank3, Sharpin, Shb, Shc1, Shcbp1, Shcbp1l, Shf, Shisa2, Shisa7, Shld1, Shld2, Shoc2, Shroom2, Shroom3, Siae, Siah1a, Sidt2, Sigmar1, Sik1,
Sik3, Sike1, Sil1, Simc1, Sin3b, Sinhcaf, Sipa1l3, Sir2l1, Siral2, Sirpa, Sirt1, Sirt2, Sirt4, Sirt6, Sirt7, Siva1, Six1, Six4, Six5, Ska1, Ski, Skic2, Skic8, Skil, Skp1,
Skp2, Slain1, Slain2, Slbp, Slc11a1, Slc12a2, Slc12a4, Slc12a5, Slc12a6, Slc12a7, Slc12a8, Slc12a9, Slc13a4, Slc13a5, Slc15a4, Slc16a1, Slc16a5, Slc16a6, Slc16a9, Slc17a5, Slc19a1, Slc19a3, Slc1a5, Slc22a23, Slc22a5,
Slc23a2, Slc25a1, Slc25a11, Slc25a12, Slc25a16, Slc25a22, Slc25a23, Slc25a25, Slc25a26, Slc25a27, Slc25a28, Slc25a29, Slc25a30, Slc25a32, Slc25a36, Slc25a38, Slc25a39, Slc25a4, Slc25a40, Slc25a42, Slc25a5, Slc25a51, Slc25a53, Slc26a6, Slc27a1,
Slc27a3, Slc29a1, Slc29a2, Slc29a3, Slc2a1, Slc2a3, Slc2a4, Slc2a5, Slc30a4, Slc30a5, Slc30a6, Slc30a9, Slc31a1, Slc33a1, Slc33a2, Slc35a1, Slc35a3, Slc35a5, Slc35b2, Slc35b3, Slc35b4, Slc35e1, Slc35e2, Slc35e3, Slc35f2,
Slc35f3, Slc35f4, Slc35f6, Slc35g1, Slc36a1, Slc37a3, Slc38a12, Slc38a3, Slc38a6, Slc38a8, Slc38a9, Slc39a1, Slc39a11, Slc39a13, Slc39a14, Slc39a3, Slc39a4, Slc39a9, Slc3a2, Slc41a1, Slc41a3, Slc43a1, Slc43a2, Slc44a2, Slc44a3,
Slc48a1, Slc49a3, Slc4a1ap, Slc4a2, Slc4a3, Slc4a8, Slc50a1, Slc5a3, Slc60a2b, Slc60a2c, Slc61a1, Slc68a1, Slc6a13, Slc6a16, Slc6a19, Slc6a20a, Slc71a2, Slc72a1, Slc75a1, Slc7a2, Slc7a3, Slc7a5, Slc7a6os, Slc7a7, Slc8a2,
Slc8b1, Slc9a1, Slc9a5, Slc9a8, Slc9b1, Slc9b2, Slco4a1, Slco5a1, Slf1, Slk, Slmap, Sltm, Slx4, Slx4ip, Smad1, Smad2, Smad4, Smad6, Smad7, Smagp, Smap1, Smap2, Smarca4, Smarca5, Smarcal1,
Smarcc1, Smarcc2, Smarcd1, Smarcd2, Smarcd3, Smc2, Smc3, Smc5, Smchd1, Smcr8, Smdt1, Smg1, Smg5, Smg6, Smg7, Smg8, Smg9, Smim11, Smim12, Smim13, Smim20, Smim29, Smim30, Smim33, Smim43,
Smim5, Smim7, Smim8, Smndc1, Smo, Smox, Smpd2, Smpd3, Smtnl2, Smu1, Smurf1, Smurf2, Smyd2, Smyd4, Snai1, Snai3, Snap29, Snap47, Snapc1, Snapc2, Snapc3, Snapc4, Snapc5, Snapin, Sncb,
Snd1, Snf8, Snhg16, Snip1, Snrnp27, Snrnp40, Snrnp70, Snrpb, Snrpc, Snrpd1, Snrpd2, Snrpd3, Snrpe, Sntb2, Snupn, Snw1, Snx1, Snx10, Snx11, Snx12, Snx13, Snx14, Snx15, Snx17, Snx18,
Snx21, Snx22, Snx27, Snx30, Snx32, Snx5, Snx8, Soat1, Socs2, Socs3, Socs6, Socs7, Sod1, Sod2, Son, Sorcs2, Sorl1, Sos1, Sox12, Sox15, Sox30, Sox4, Sox8, Sp1, Sp3,
Sp5, Sp6, Spa17, Spaca6, Spag1, Spag4, Spag5, Spag6, Spag7, Spag9, Spata1, Spata2, Spata31e2, Spata6, Spata6l, Spata7, Spats2, Spc24, Spc25, Spcs1, Spcs2, Spcs3, Spdya, Spdye4b, Specc1,
Specc1l, Spg11, Spg21, Spg7, Sphk2, Spic, Spice1, Spidr, Spink10, Spint1, Spint2, Spire2, Spmap2, Spmip7, Spns1, Spns2, Spock1, Spop, Spout1, Spp1, Sppl2b, Sppl3, Spred1, Spred2, Spred3,
Spring1, Sprtn, Spry1, Spryd4, Spryd7, Spsb1, Spsb4, Sptan1, Sptb, Sptbn1, Sptbn4, Sptlc1, Sptlc2, Sqle, Sra1, Srarp, Srcap, Srcin1, Srd5a3, Srebf1, Srf, Srfbp1, Srgap1, Srgap2, Srm,
Srms, Srp14, Srp19, Srp68, Srp9, Srpk1, Srpk2, Srprb, Srr, Srrm1, Srrm2, Srrm3, Srrm4, Srrt, Srsf1, Srsf10, Srsf11, Srsf2, Srsf4, Srsf5, Srsf7, Srsf9, Srxn1, Ssb, Ssbp2,
Ssbp3, Ssc4d, Ssh1, Ssh2, Ssna1, Sspo, Ssr2, Ssr3, Ssrp1, Ssu72, Ssx2ip, St13, St3gal2, St3gal4, St6galnac4, St6galnac6, St7, St7l, Stac2, Stag1, Stag2, Stag3, Stard6, Stard9, Stat3,
Stau1, Stbd1, Steap1, Stil, Stim1, Stim2, Stimate, Stip1, Stk11, Stk24, Stk25, Stk3, Stk31, Stk32a, Stk32c, Stk35, Stk38, Stk38l, Stk4, Stmn1, Stn1, Stom, Stoml1, Stoml2, Stox1,
Stpg1, Stpg2, Stra8, Stradb, Strbp, Strip1, Strn4, Stt3a, Stt3b, Stx16, Stx18, Stx1a, Stx2, Stx3, Stx4a, Stx6, Stx8, Stxbp2, Stxbp4, Stxbp5l, Styx, Styxl1, Sucla2, Sufu, Sugct,
Sugp1, Sugp2, Sulf1, Sulf2, Sult6b1, Sumf2, Sumo2, Sumo3, Sun1, Suox, Supt3, Supt4a, Supt7l, Surf6, Susd4, Susd6, Suv39h2, Suz12, Svbp, Svil, Svip, Svop, Swap70, Swi5, Syce2,
Syde2, Syf2, Sympk, Syn1, Syn3, Syne2, Syngr1, Synj1, Synpo, Synrg, Syp, Sypl1, Sys1, Syt14, Syt2, Syt9, Syvn1, Szrd1, Tab1, Tacc3, Taco1, Tada2a, Tada2b, Tada3, Taf11,
Taf12, Taf15, Taf1a, Taf1b, Taf1c, Taf3, Taf4, Taf4b, Taf5l, Taf6, Taf6l, Taf7, Taf9, Tafa2, Tagln2, Tal2, Tanc1, Tango2, Tank, Taok1, Taok2, Taok3, Tap1, Tapbp, Tapt1,
Tarbp1, Tars1, Tars2, Tars3, Tas1r1, Tasor, Tatdn1, Tatdn2, Tatdn3, Tax1bp3, Tbc1d1, Tbc1d10a, Tbc1d10c, Tbc1d13, Tbc1d14, Tbc1d15, Tbc1d17, Tbc1d19, Tbc1d24, Tbc1d25, Tbc1d32, Tbc1d5, Tbc1d7, Tbc1d8, Tbc1d9b,
Tbca, Tbcc, Tbccd1, Tbcd, Tbcel, Tbck, Tbl1x, Tbl1xr1, Tbl3, Tbpl1, Tbrg1, Tbx3, Tbx6, Tcaim, Tcea1, Tcea3, Tceal9, Tceanc, Tceanc2, Tcf25, Tcf4, Tcf7, Tcf7l2, Tcfl5, Tchp,
Tcirg1, Tcof1, Tcp1, Tcp11, Tcp11l2, Tcta, Tcte2, Tctn3, Tdh, Tdp1, Tdp2, Tdrd7, Tead2, Tecpr2, Tecr, Tedc1, Tef, Tefm, Ten1, Tenm3, Tent2, Tent4a, Tent4b, Tent5a, Tent5b,
Tent5c, Tep1, Terb1, Terf2, Tert, Tesmin, Tet1, Tet2, Tex14, Tex19.1, Tex2, Tex261, Tex264, Tex30, Tex38, Tex52, Tex9, Tfam, Tfap4, Tfb2m, Tfcp2l1, Tfdp1, Tfdp2, Tfe3, Tfeb,
Tfip11, Tfpt, Tfrc, Tgfb1i1, Tgfb3, Tgfbr1, Tgif1, Tgif2, Tgm2, Thada, Thap11, Thap7, Thbs1, Thbs3, Them4, Them6, Them7, Thg1l, Thoc1, Thoc2, Thoc3, Thoc6, Thop1, Thra, Thrap3,
Thsd1, Thumpd2, Thumpd3, Thyn1, Tia1, Tial1, Ticam1, Tigd2, Tigd3, Tigd5, Timcc, Timeless, Timm10, Timm10b, Timm13, Timm21, Timm22, Timm23, Timm29, Timm44, Timm50, Timm8b, Timm9, Timmdc1, Timp4,
Tinf2, Tipin, Tiprl, Tjp2, Tk2, Tkt, Tlcd1, Tlcd3a, Tle2, Tle5, Tle6, Tlk1, Tlk2, Tm7sf3, Tm9sf1, Tma16, Tmbim1, Tmbim4, Tmc6, Tmc8, Tmcc1, Tmcc2, Tmco1, Tmco6, Tmed2,
Tmed3, Tmed4, Tmed5, Tmed7, Tmed9, Tmeff1, Tmem101, Tmem106a, Tmem106c, Tmem107, Tmem109, Tmem11, Tmem115, Tmem117, Tmem120a, Tmem121, Tmem123, Tmem125, Tmem126a, Tmem127, Tmem129, Tmem131, Tmem131l, Tmem132a, Tmem132b,
Tmem135, Tmem140, Tmem145, Tmem147, Tmem14a, Tmem14c, Tmem154, Tmem161a, Tmem161b, Tmem165, Tmem170, Tmem170b, Tmem175, Tmem177, Tmem179, Tmem179b, Tmem183a, Tmem184b, Tmem185b, Tmem186, Tmem19, Tmem191, Tmem198, Tmem198b, Tmem200c,
Tmem201, Tmem203, Tmem205, Tmem208, Tmem214, Tmem216, Tmem220, Tmem221, Tmem222, Tmem223, Tmem232, Tmem234, Tmem237, Tmem240, Tmem242, Tmem243, Tmem245, Tmem248, Tmem256, Tmem258, Tmem266, Tmem267, Tmem270, Tmem33, Tmem35b,
Tmem38a, Tmem39a, Tmem39b, Tmem40, Tmem41b, Tmem42, Tmem43, Tmem54, Tmem59, Tmem60, Tmem64, Tmem65, Tmem70, Tmem79, Tmem82, Tmem87a, Tmem8b, Tmem94, Tmem97, Tmf1, Tmod3, Tmpo, Tmppe, Tmsb10, Tmsb4x,
Tmt1a, Tmtc1, Tmtc3, Tmub1, Tmx1, Tmx4, Tnfaip1, Tnfaip3, Tnfaip8, Tnfrsf12a, Tnfrsf1b, Tnfrsf21, Tnfrsf9, Tnik, Tnip2, Tnk1, Tnk2, Tnpo2, Tnpo3, Tnrc18, Tns3, Tns4, Tob1, Tob2, Togaram1,
Tollip, Tom1l1, Tomm20, Tomm22, Tomm34, Tomm40l, Tomm5, Tomm6, Tomm7, Tomm70a, Top1, Top1mt, Top2a, Top3a, Top3b, Topbp1, Tor1a, Tor1aip1, Tor1aip2, Tor2a, Tox3, Tox4, Tpd52, Tpd52l1, Tph2,
Tpi1, Tpk1, Tpm1, Tpm3, Tpp2, Tppp, Tppp3, Tpr, Tpra1, Tpst1, Tpst2, Tpt1, Tra2b, Trabd, Trabd2b, Traf3, Traf4, Traf5, Traf6, Traip, Trak2, Tram1, Tram2, Trap1, Trappc1,
Trappc10, Trappc12, Trappc2l, Trappc3, Trappc3l, Trappc5, Trappc6b, Trappc8, Trappc9, Trdmt1, Trgj3, Trh, Trib1, Trib2, Trib3, Trim13, Trim17, Trim2, Trim24, Trim25, Trim26, Trim28, Trim3, Trim30b, Trim32,
Trim34a, Trim34b, Trim36, Trim37, Trim39, Trim41, Trim46, Trim47, Trim52, Trim59, Trim6, Trim62, Trim69, Trim71, Trim8, Triobp, Trip10, Trip11, Trip12, Trip13, Trip4, Trip6, Trir, Trit1, Trmt1,
Trmt10a, Trmt10c, Trmt13, Trmt2a, Trmt44, Trmt5, Trmt9b, Trmu, Trnau1ap, Trnp1, Trnt1, Trp53, Trp53bp1, Trp53i11, Trp53inp1, Trpa1, Trpc4ap, Trpm1, Trpm4, Trpm5, Trpm6, Trpm7, Trpm8, Trps1, Trpt1,
Trrap, Trub1, Trub2, Tsacc, Tsc2, Tsc22d1, Tsc22d2, Tsc22d4, Tsen15, Tsen2, Tsen34, Tsfm, Tsg101, Tsga10, Tshr, Tsku, Tsn, Tsnaxip1, Tspan15, Tspan32, Tspan4, Tspan9, Tspoap1, Tspyl1, Tspyl2,
Tspyl3, Tspyl4, Tsr1, Tsr2, Tssc4, Tssk6, Tstd1, Tstd2, Ttc1, Ttc13, Ttc14, Ttc17, Ttc21a, Ttc21b, Ttc27, Ttc28, Ttc33, Ttc38, Ttc39d, Ttc4, Ttc41, Ttc5, Ttc8, Ttc9, Ttc9b,
Ttc9c, Tti1, Tti2, Ttk, Ttl, Ttll12, Ttll13, Ttll4, Ttll7, Ttll8, Ttn, Ttpal, Ttyh1, Ttyh2, Ttyh3, Tuba1b, Tuba1c, Tuba4a, Tubb2a, Tubb2b, Tubb4b, Tubb5, Tubd1, Tube1, Tubg1,
Tubgcp2, Tubgcp3, Tubgcp4, Tubgcp5, Tubgcp6, Tufm, Tulp3, Tulp4, Tusc2, Tusc3, Tut7, Tvp23a, Tvp23b, Twf1, Twf2, Twsg1, Txlng, Txn2, Txndc11, Txndc12, Txndc16, Txndc17, Txndc5, Txndc9, Txnip,
Txnl1, Txnl4b, Txnrd1, Tyro3, Tysnd1, Tyw1, Tyw2, Tyw3, Tzmp1, U2af1, U2af1l4, U2surp, Uap1, Uap1l1, Uba2, Uba5, Uba52, Ubac1, Ubac2, Ubald1, Ubap1, Ubap2l, Ubash3a, Ubb, Ubc,
Ube2a, Ube2b, Ube2d2a, Ube2d3, Ube2e1, Ube2e3, Ube2f, Ube2g1, Ube2g2, Ube2h, Ube2i, Ube2j2, Ube2l3, Ube2n, Ube2q1, Ube2q2, Ube2ql1, Ube2t, Ube2w, Ube2z, Ube3a, Ube3b, Ube3c, Ube3d, Ube4a,
Ube4b, Ubiad1, Ubl3, Ubl4a, Ubl7, Ubn2, Ubox5, Ubqln1, Ubqln4, Ubr1, Ubr3, Ubr4, Ubr5, Ubtd1, Ubtd2, Ubxn1, Ubxn10, Ubxn11, Ubxn2b, Ubxn4, Ubxn7, Ubxn8, Uchl5, Uevld, Ufd1,
Ufl1, Ufsp2, Uggt1, Ugp2, Uhmk1, Uimc1, Ulbp1, Ulk1, Ulk2, Umad1, Unc119, Unc13a, Unc13b, Unc45a, Unc5a, Unc5cl, Unc80, Unk, Unkl, Upf2, Upf3a, Upk1a, Upp1, Uqcc1, Uqcc2,
Uqcc3, Uqcc4, Uqcc6, Uqcr10, Uqcr11, Uqcrb, Uqcrc1, Uqcrc2, Urb2, Urgcp, Uri1, Urod, Usf3, Usp1, Usp10, Usp14, Usp15, Usp16, Usp2, Usp22, Usp24, Usp3, Usp30, Usp32, Usp33,
Usp34, Usp36, Usp4, Usp40, Usp42, Usp46, Usp47, Usp48, Usp49, Usp5, Usp53, Usp6nl, Usp8, Usp9x, Uspl1, Ust, Utp11, Utp14b, Utp23, Utp25, Utp3, Utp4, Utp6, Uvrag, Uvssa,
Vac14, Vamp1, Vamp2, Vamp3, Vamp4, Vangl1, Vangl2, Vapa, Vapb, Vars1, Vars2, Vav2, Vax2, Vcan, Vcf1, Vcf2, Vcl, Vcpip1, Vcpkmt, Vdac1, Vdac3, Vegfa, Vgf, Vgll3, Vgll4,
Vhl, Vill, Vipas39, Virma, Vkorc1, Vkorc1l1, Vma12, Vmac, Vmp1, Vpreb1a, Vps11, Vps13a, Vps13d, Vps18, Vps26b, Vps26c, Vps28, Vps29, Vps33a, Vps33b, Vps35, Vps35l, Vps37a, Vps37b, Vps37c,
Vps37d, Vps41, Vps45, Vps4b, Vps50, Vps51, Vps52, Vps54, Vps72, Vps8, Vrk1, Vrk2, Vrtn, Vsig10, Vsir, Vta1, Vti1b, Vwa2, Vwa3a, Vwf, Wapl, Wars1, Washc1, Washc4, Washc5,
Wasl, Wbp11, Wbp1l, Wbp2, Wbp4, Wdfy1, Wdfy2, Wdfy3, Wdr13, Wdr24, Wdr25, Wdr26, Wdr31, Wdr35, Wdr37, Wdr38, Wdr4, Wdr43, Wdr45b, Wdr55, Wdr59, Wdr6, Wdr7, Wdr70, Wdr73,
Wdr74, Wdr75, Wdr76, Wdr77, Wdr82, Wdr89, Wdsub1, Wfdc10, Wfdc2, Wfdc3, Whrn, Wipf1, Wipi1, Wiz, Wls, Wnk1, Wnt5b, Wnt8a, Wrap53, Wrap73, Wrnip1, Wsb1, Wsb2, Wtap, Wtip,
Wwc1, Wwc2, Wwox, Wwp1, Wwp2, Wwtr1, Xab2, Xaf1, Xndc1, Xntrpc, Xpa, Xpc, Xpnpep1, Xpnpep3, Xpo1, Xpo4, Xpo5, Xpo6, Xpot, Xpr1, Xrcc1, Xrcc5, Xrcc6, Xrn1, Xrra1,
Xtbd1, Xylb, Yae1d1, Yars1, Yars2, Ybx1, Ybx2, Yeats4, Yif1a, Yif1b, Yipf1, Yipf2, Yipf4, Yjefn3, Ykt6, Ylpm1, Ypel1, Ypel3, Ypel5, Ythdc1, Ythdf2, Ythdf3, Ywhae, Ywhag, Ywhah,
Ywhaq, Ywhaz, Zbbx, Zbed4, Zbed6, Zbtb1, Zbtb11, Zbtb12, Zbtb14, Zbtb16, Zbtb17, Zbtb21, Zbtb22, Zbtb24, Zbtb25, Zbtb26, Zbtb34, Zbtb39, Zbtb43, Zbtb5, Zbtb6, Zbtb7a, Zbtb7b, Zbtb7c, Zbtb8b,
Zbtb9, Zc2hc1a, Zc3h10, Zc3h11a, Zc3h13, Zc3h14, Zc3h15, Zc3h18, Zc3h4, Zc3h6, Zc3hc1, Zcchc10, Zcchc14, Zcchc17, Zcchc3, Zcchc7, Zcchc8, Zcrb1, Zdbf2, Zdhhc13, Zdhhc18, Zdhhc20, Zdhhc21, Zdhhc4, Zdhhc6,
Zeb1, Zeb2, Zer1, Zfand2b, Zfand3, Zfand4, Zfand5, Zfas1, Zfhx2, Zfp1, Zfp1004, Zfp1006, Zfp101, Zfp105, Zfp109, Zfp110, Zfp112, Zfp113, Zfp114, Zfp12, Zfp120, Zfp128, Zfp13, Zfp141, Zfp142,
Zfp143, Zfp148, Zfp157, Zfp160, Zfp169, Zfp184, Zfp189, Zfp2, Zfp202, Zfp213, Zfp217, Zfp235, Zfp236, Zfp239, Zfp24, Zfp251, Zfp26, Zfp260, Zfp266, Zfp27, Zfp28, Zfp280d, Zfp281, Zfp282, Zfp286,
Zfp292, Zfp3, Zfp30, Zfp326, Zfp329, Zfp35, Zfp354a, Zfp354b, Zfp354c, Zfp358, Zfp36, Zfp367, Zfp36l1, Zfp36l2, Zfp37, Zfp383, Zfp384, Zfp385a, Zfp395, Zfp398, Zfp407, Zfp422, Zfp423, Zfp426, Zfp438,
Zfp444, Zfp446, Zfp451, Zfp457, Zfp46, Zfp467, Zfp493, Zfp507, Zfp51, Zfp511, Zfp512, Zfp513, Zfp518a, Zfp521, Zfp523, Zfp524, Zfp532, Zfp54, Zfp558, Zfp560, Zfp566, Zfp57, Zfp574, Zfp579, Zfp580,
Zfp583, Zfp593, Zfp595, Zfp597, Zfp598, Zfp60, Zfp606, Zfp607b, Zfp609, Zfp61, Zfp617, Zfp62, Zfp622, Zfp623, Zfp628, Zfp637, Zfp638, Zfp639, Zfp64, Zfp644, Zfp646, Zfp65, Zfp652, Zfp653, Zfp655,
Zfp661, Zfp663, Zfp664, Zfp667, Zfp668, Zfp69, Zfp697, Zfp7, Zfp706, Zfp707, Zfp708, Zfp712, Zfp715, Zfp729a, Zfp729b, Zfp74, Zfp746, Zfp747, Zfp747l1, Zfp759, Zfp760, Zfp763, Zfp764, Zfp764l1, Zfp770,
Zfp777, Zfp786, Zfp787, Zfp788, Zfp791, Zfp809, Zfp810, Zfp82, Zfp825, Zfp846, Zfp850, Zfp865, Zfp866, Zfp868, Zfp882, Zfp90, Zfp932, Zfp933, Zfp936, Zfp938, Zfp94, Zfp940, Zfp941, Zfp945, Zfp946,
Zfp950, Zfp956, Zfp958, Zfp960, Zfp977, Zfp985, Zfp988, Zfpm1, Zfyve1, Zfyve19, Zfyve28, Zfyve9, Zgpat, Zgrf1, Zhx1, Zic3, Zim1, Zkscan14, Zkscan17, Zkscan5, Zkscan8, Zmat5, Zmiz1, Zmpste24, Zmym1,
Zmym3, Zmym6, Zmynd12, Zmynd19, Zmynd8, Znfx1, Zng1, Znhit2, Znhit3, Znhit6, Znrd2, Znrf1, Znrf2, Znrf3, Zpbp, Zranb1, Zranb2, Zranb3, Zscan12, Zscan20, Zscan21, Zscan22, Zscan25, Zscan29, Zswim3,
Zup1, Zyg11b, Zyx, Zzef1, Zzz3

Transcription factor: Cdk8 (cyclin dependent kinase 8)
